Organism: Homo sapiens
Source: Rat Genome Database Pathway Ontology annotations
Evidence codes: EXP inferred from experiment

Genes annotated directly: EXP from SMPDB (22):
- ALDOA (aldolase, fructose-bisphosphate A)
- BPGM (bisphosphoglycerate mutase)
- ENO1 (enolase 1)
- FBP1 (fructose-bisphosphatase 1)
- G6PC1 (glucose-6-phosphatase catalytic subunit 1)
- GALM (galactose mutarotase)
- GAPDH (glyceraldehyde-3-phosphate dehydrogenase)
- GPI (glucose-6-phosphate isomerase)
- HK2 (hexokinase 2)
- LDHAL6A (lactate dehydrogenase A like 6A)
- MDH2 (malate dehydrogenase 2)
- MPC1 (mitochondrial pyruvate carrier 1)
- PANK1 (pantothenate kinase 1)
- PC (pyruvate carboxylase)
- PCK1 (phosphoenolpyruvate carboxykinase 1)
- PGAM1 (phosphoglycerate mutase 1)
- PGAM2 (phosphoglycerate mutase 2)
- PGM1 (phosphoglucomutase 1)
- SLC25A11 (solute carrier family 25 member 11)
- SLC2A2 (solute carrier family 2 member 2)
- SLC37A4 (solute carrier family 37 member 4)
- TPI1 (triosephosphate isomerase 1)

Pathway: glycogen storage disease type Ib pathway
One of the two forms of the type I glycogen storage disease pathway involving glucose-6-phosphate, here due to mutations affecting the glucose-6-phosphate transporter. It is characterized by the accumulation of glycogen in particular organs and tissues.
Identifier: PW:0001993
Synonyms: glucose-6-phosphate transport defect pathway; glycogen storage disease pathway, type IB
Parent terms: is a glycogen storage disease pathway
